Organism: Drosophila melanogaster
Source: FlyBase gene groups

Members (7):
- CG7024 (uncharacterized protein)
- Pdp (Pyruvate dehydrogenase phosphatase)
- CG3626 (uncharacterized protein)
- Pdhb (Pyruvate dehydrogenase E1 beta subunit)
- Dld
- muc (midline uncoordinated)
- Pdk (Pyruvate dehydrogenase kinase)

Gene group: Pyruvate dehydrogenase complex - pdha2 variant (PDC-T)
Identifier: FBgg0001927
Parent terms: subgroup of Pyruvate dehydrogenase complex variants (PDC-V)
